Organism: Mus musculus
Source: miEAA, NPInter mature

microRNAs (5):
mmu-miR-99b-5p, mmu-miR-99a-5p, mmu-miR-665-3p, mmu-miR-299b-3p, mmu-miR-299a-5p

microRNA set: NONMMUG017778
